PIPECURONIUM
Homo sapiens, Probes & Drugs

Targets (8):
- CHRM2 (cholinergic receptor muscarinic 2): antagonist
- CHRM3 (cholinergic receptor muscarinic 3): antagonist
- CHRNA1 (cholinergic receptor nicotinic alpha 1 subunit): antagonist; drug target
- CHRNA2 (cholinergic receptor nicotinic alpha 2 subunit): antagonist
- CHRNB1 (cholinergic receptor nicotinic beta 1 subunit): antagonist; drug target
- CHRND (cholinergic receptor nicotinic delta subunit): antagonist; drug target
- CHRNE (cholinergic receptor nicotinic epsilon subunit): antagonist; drug target
- CHRNG (cholinergic receptor nicotinic gamma subunit): antagonist; drug target
